Organism: Bos taurus
Source: Gene Ontology annotations
Aspect: biological process
Evidence codes: IEA electronic annotation

Genes annotated directly (2):
- POU3F3 (POU class 3 homeobox 3): involved in, IEA
- UMOD (uromodulin): involved in, IEA

GO term: metanephric thick ascending limb development
The process whose specific outcome is the progression of the metanephric thick ascending limb over time, from its formation to the mature structure. The metanephric thick ascending limb is the last part of the metanephric loop of Henle. Its thick, mitochondria-rich epithelium characterizes the outer medulla, and is responsible for very avid active salt transport. At the macula densa, the thick ascending limb connects to the distal convoluted tubule.
Identifier: GO:0072233
Synonyms: metanephric TAL development
Parent terms: is a thick ascending limb development; is a metanephric nephron tubule development; part of metanephric distal tubule development
